hsa00051 Fructose and mannose metabolism
Homo sapiens, miEAA, miRWalk Pathways mature

microRNAs (61):
- hsa-miR-124-3p
- hsa-miR-15b-5p
- hsa-miR-335-5p
- hsa-miR-92b-3p
- hsa-miR-106b-5p
- hsa-miR-149-5p
- hsa-miR-197-3p
- hsa-miR-877-5p
- hsa-miR-92a-3p
- hsa-miR-346
- hsa-miR-4326
- hsa-miR-145-5p
- hsa-miR-615-3p
- hsa-miR-877-3p
- hsa-miR-1260b
- hsa-miR-93-5p
- hsa-miR-15a-5p
- hsa-miR-125a-5p
- hsa-miR-195-5p
- hsa-miR-618
- hsa-miR-455-3p
- hsa-miR-520b-3p
- hsa-miR-330-5p
- hsa-miR-320b
- hsa-miR-10b-5p
- hsa-miR-423-3p
- hsa-miR-26b-5p
- hsa-miR-21-5p
- hsa-miR-122-5p
- hsa-miR-155-5p
- hsa-miR-378a-3p
- hsa-miR-30a-5p
- hsa-miR-324-5p
- hsa-miR-10a-5p
- hsa-miR-324-3p
- hsa-miR-193b-3p
- hsa-miR-320a-3p
- hsa-miR-98-5p
- hsa-miR-181a-5p
- hsa-miR-1226-3p
- hsa-miR-99b-5p
- hsa-miR-375-3p
- hsa-miR-520a-3p
- hsa-miR-196b-5p
- hsa-miR-148b-3p
- hsa-miR-34a-5p
- hsa-miR-520e-3p
- hsa-miR-16-5p
- hsa-miR-331-3p
- hsa-miR-23b-3p
- hsa-miR-330-3p
- hsa-miR-328-3p
- hsa-miR-143-3p
- hsa-miR-93-3p
- hsa-let-7b-5p
- hsa-miR-9-5p
- hsa-miR-342-5p
- hsa-miR-1301-3p
- hsa-miR-125b-5p
- hsa-miR-484
- hsa-miR-1296-5p
